Organism: Escherichia coli K-12
Source: Gene Ontology annotations
Aspect: molecular function
Evidence codes: IBA biological aspect of ancestor; IDA direct assay

Genes annotated directly (1):
- arsB (arsenite/antimonite:H(+) antiporter): enables, IDA PMID:14970228; IBA

GO term: arsenite secondary active transmembrane transporter activity
Enables the transfer of arsenite from one side of a membrane to the other, up its concentration gradient. The transporter binds the solute and undergoes a series of conformational changes. Transport works equally well in either direction and is driven by a chemiosmotic source of energy. Secondary active transporters include symporters and antiporters.
Identifier: GO:0008490
Parent terms: is a arsenite transmembrane transporter activity; is a secondary active transmembrane transporter activity
